Organism: Drosophila melanogaster
Source: Gene Ontology annotations
Aspect: molecular function
Evidence codes: IPI physical interaction

Genes annotated directly (1):
- Snr1 (Snf5-related 1): enables, IPI with erm PMID:24618901

GO term: Tat protein binding
Binding to Tat, a viral transactivating regulatory protein from the human immunodeficiency virus, or the equivalent protein from another virus.
Identifier: GO:0030957
Parent terms: is a RNA polymerase II-specific DNA-binding transcription factor binding
